GO term: maintenance of rDNA
Species: Xenopus tropicalis
Database: Gene Ontology annotations
Description: Any process involved in sustaining the fidelity and copy number of rDNA repeats.
Identifier: GO:0043007
Synonyms: rDNA maintenance; ribosomal DNA maintenance
Parent terms: is a maintenance of DNA repeat elements
Aspect: biological process
Evidence codes: IBA biological aspect of ancestor

Genes annotated directly (1):
- rmi2 (RecQ mediated genome instability 2): involved in, IBA
